GO term: ER-dependent peroxisome organization
Species: Macaca mulatta
Database: Gene Ontology annotations
Description: A process of peroxisome organization in which assembly or arrangement of constituent parts takes place in the endoplasmic reticulum.
Identifier: GO:0032581
Synonyms: endoplasmic reticulum-dependent peroxisome organization; ER-dependent peroxisome organisation
Parent terms: is a peroxisome organization
Aspect: biological process
Evidence codes: IEA electronic annotation

Genes annotated directly (2):
- PEX16 (peroxisomal biogenesis factor 16): involved in, IEA
- SEC16B (SEC16 homolog B, endoplasmic reticulum export factor): involved in, IEA
